Organism: Homo sapiens
Source: Rat Genome Database disease ontology annotations
Evidence codes: IAGP association of genotype and phenotype

Genes annotated directly (1):
- KCNJ5 (potassium inwardly rectifying channel subfamily J member 5): IAGP from ClinVar; IAGP from OMIM; IAGP from ClinVar PMID:21311022; 6 more

Disease: familial hyperaldosteronism III
A familial hyperaldosteronism characterized by hypertension secondary to massive adrenal mineralocorticoid production that has material basis in heterozygous mutation in the KCNJ5 gene on chromosome 11q24.
Identifier: DOID:0061248
Synonyms: familial hyperaldosteronism type 3; Familial Hyperaldosteronism, Type III; FH3; FH III; HALD3
Parent terms: is a autosomal dominant disease; is a familial hyperaldosteronism
